microRNA set: SCML4
Species: Homo sapiens
Database: miEAA, miRTarBase mature

microRNAs (7):
- hsa-miR-2052
- hsa-miR-4476
- hsa-miR-510-3p
- hsa-miR-5582-3p
- hsa-miR-570-3p
- hsa-miR-6876-5p
- hsa-miR-8065
